positive regulation of MAPK cascade
Aspergillus nidulans FGSC A4, Gene Ontology annotations

Any process that activates or increases the frequency, rate or extent of signal transduction mediated by the MAPK cascade.

Identifier: GO:0043410
Synonyms: positive regulation of MAP kinase cascade; positive regulation of MAP kinase kinase kinase cascade; positive regulation of MAPKKK cascade; positive regulation of mitogen activated protein kinase kinase kinase cascade; positive regulation of mitogen-activated protein kinase cascade; positive regulation of mitogen-activated protein kinase kinase kinase cascade
Parent terms: is a regulation of MAPK cascade; is a positive regulation of intracellular signal transduction
Regulates: positively regulates MAPK cascade
Child terms with annotated genes: positive regulation of stress-activated MAPK cascade (2); positive regulation of pheromone response MAPK cascade (1); positive regulation of p38MAPK cascade (1)
Aspect: biological process
Evidence codes: IBA biological aspect of ancestor; IEA electronic annotation

Genes annotated directly (1):
- ANIA_01762 (LAMTOR1/MEH1 family protein): involved in, IBA; IEA

Further genes annotated to more specific terms (4):
sskA, rho2, ANIA_03090, hosA
